Gene-disease associations from all sources, text mining included, DisGeNET
Organism: Homo sapiens

Chromosome 22q11.2 Deletion Syndrome, Distal: BCR, CRKL, MAPK1
Chromosome 22q11.2 Microduplication Syndrome: TBX1
Chromosome 2q32-Q33 Deletion Syndrome: SATB2, LTF
Chromosome 3, monosomy 3p: SRGAP3
Chromosome 3, monosomy 3p25: CAV3, OXTR, SRGAP3
Chromosome 3, trisomy 3q: CD38, NIPBL, TBL1XR1, SYVN1, DERL3
Chromosome 3q29 Deletion Syndrome: DLG1, HTC2
Chromosome 4, trisomy 4q: HTC2
Chromosome 4q- Syndrome: HAND2
Chromosome 5, monosomy 5q35: NKX2-5, NSD1
Chromosome 5p13 Duplication Syndrome: NIPBL
Chromosome 6, monosomy 6q: CD6, SLC29A2, HTC2, KMT2A, CXCR4
Chromosome 6pter-P24 Deletion Syndrome: NAALADL2
Chromosome 7 ring syndrome: CD19, EGFR
Chromosome 7, trisomy 7p: PAX2, TWIST1
Chromosome 7, trisomy 7q: GUSB
Chromosome 7, trisomy mosaic: UROD
Chromosome 8, monosomy 8p: ANPEP, CD14, IDH1, NPM1
Chromosome 8, monosomy 8p23 1: GATA4
Chromosome 8, trisomy 8p: DYNC1H1, IDH1, DCTN3, CHP1, PHB2
Chromosome 8, trisomy 8q: CHD7
Chromosome 9, partial trisomy 9p: HTC2, AMT, GALT, GLDC
Chromosome 9, tetrasomy 9p: S100A10, EXOSC3
Chromosome Deletion: CDKN2A, RAD51D
Chromosome Xp11.23-P11.22 Duplication Syndrome: IQSEC2
Chromosome Xq28 Duplication Syndrome: MECP2
Chronic Adult T-Cell Leukemia/Lymphoma: TOX
Chronic Alcoholic Hepatitis: STS, CXCL8, CCL5, SULT1E1, TNF
Chronic Bacterial Prostatitis: IL10
Chronic Cancer Pain: COMT, F2RL1, NR1I2, SLC52A1
Chronic Daily Headache: COMT
Chronic Headache: COMT, NOTCH3, TTN, PSS
Chronic Motor or Vocal Tic Disorder: DRD4, SLC6A3
Chronic Myelomonocytic Leukemia-1: BRAF, FANCB, TET2
Chronic Myelomonocytic Leukemia-2: PTPRC
Chronic Necrotizing Pulmonary Aspergillosis: MBL2
Chronic Post-Traumatic Stress Disorder: FKBP5, SLC6A4
Chronic acidosis: SLC2A2
Chronic active viral hepatitis: LGALS9
Chronic adenoiditis: FCN2
